Organism: Schizosaccharomyces pombe
Source: PomBase single-locus phenotype annotations

Genes whose perturbation gives this phenotype (4):
- alp13 (Clr6 histone deacetylase complex, chromodomain subunit Alp13/Eaf3): alp13delta (deletion, gel electrophoresis) PMID:17450151
- clr6 (class 1 histone deacetylase Clr6): clr6-1 (amino_acid_mutation, Not assayed or wild type, cell growth assay) PMID:17450151
- cnd2 (condensin complex non-SMC subunit Cnd2): cnd2-1 (amino_acid_mutation, Not assayed or wild type, microscopy) PMID:12000964
- nap1 (histone H2A-H2B chaperone Nap1): nap1delta (deletion, microscopy) PMID:18474252

Further genes annotated to more specific terms (23):
- mcm4 (MCM DNA helicase complex subunit Mcm4)
- mcl1 (DNA polymerase alpha accessory factor Mcl1)
- cdc17 (ATP-dependent DNA replication ligase Cdc17)
- rad3 (ATR checkpoint kinase Rad3)
- mcm7 (DNA replication licensing factor Mcm7)
- cdc22 (ribonucleoside reductase large subunit Cdc22)
- pof3 (F-box protein Pof3)
- cdc27 (DNA polymerase delta subunit Cdc27)
- hrq1 (RecQ type DNA helicase Hrq1)
- cds1 (replication checkpoint kinase cds1)
- mcm2 (MCM DNA helicase complex subunit Mcm2)
- rad52 (DNA recombination mediator Rad52 (previously Rad22))
- mcm6 (MCM DNA helicase complex subunit Mcm6)
- mcb1 (mini-chromosome maintenance complex-binding protein mcb1)
- swi1 (replication fork protection complex subunit Swi1)
- rad51 (RecA family recombinase RAD51)
- tel2 (TTT co-chaperone complex LRR repeat subunit Tel2)
- cut14 (condensin complex SMC subunit Smc2)
- asf1 (histone H3-H4 chaperone Asf1)
- pfh1 (DNA repair and recombination protein)
- mrc1 (claspin)
- maf1 (RNA polymerase III-inhibiting protein Maf1)
- cdc6 (DNA-directed DNA polymerase delta Cdc6)

Phenotype: increased DNA damage during vegetative growth
A cell phenotype observed in the vegetative growth phase of the life cycle in which the amount of DNA damage measured in a cell is greater than normal. The number, extent, or both of damage sites may be increased.
Identifier: FYPO:0003547
Parent terms: is a increased DNA damage
Child terms with annotated genes: increased number of double-strand break sites during vegetative growth (19); increased DNA damage at stalled replication fork (1); increased DNA damage during mitotic S phase (1); increased DNA damage at tRNA genes (1); increased transcription-induced DNA damage (1)
